Organism: Arabidopsis thaliana
Source: Gene Ontology annotations
Aspect: cellular component
Evidence codes: IBA biological aspect of ancestor; IDA direct assay

Genes annotated directly (8):
- AT1G61000: located in, IDA PMID:33993566
- ATZW10: is active in, IBA
- BUB3.1 (Transducin/WD40 repeat-like superfamily protein): located in, IDA PMID:19710914
- BUBR1 (BUB1-related (BUB1: budding uninhibited by benzymidazol 1)): located in, IDA PMID:19710914
- GIP1: located in, IDA PMID:22427335
- MAD2 (DNA-binding HORMA family protein): located in, IDA PMID:19710914
- MAP65-4 (microtubule-associated protein 65-4): located in, IDA PMID:21119057
- NEDD1 (Transducin/WD40 repeat-like superfamily protein): is active in, IBA | located in, IDA PMID:19383896

GO term: kinetochore microtubule
Any of the spindle microtubules that attach to the kinetochores of chromosomes by their plus ends, and maneuver the chromosomes during mitotic or meiotic chromosome segregation.
Identifier: GO:0005828
Synonyms: pole-to-kinetochore microtubule
Parent terms: is a spindle microtubule
